# UV-damage excision repair

Organism: Homo sapiens
Source: miEAA, miRPathDB GO Biological process mature

microRNAs (1):
hsa-miR-155-5p
